Organism: Homo sapiens
Source: Enrichr library TargetScan microRNA 2017
Set type: predicted targets of a microRNA
Resource: http://www.targetscan.org/

Genes (1739):
MYF6, TACC1, LMX1B, TNRC6C, ATP2C1, ZNF609, FSHB, ANKRD36B, RIC8B, SGCB, ARID5B, CDS1, SPIN1, UBXN2A, RAB26, NAA50, MAP3K2, SH3RF3, STRN, GAD1, UNG, POLH, EGR1, CYB561D1, GTF2H5,
SIGLEC15, RAG1, CES2, SPATA13, DLG3, DCAF8, SLC22A13, TSHZ2, CRLF3, ARHGEF15, SPOCK2, ZNF785, CCNG2, STRADA, PDCD7, TMEM26, SYT10, GFPT1, PWWP3B, RAB2B, MAGOHB, DICER1, HLA-DOB, TGFBR1, ZNF860,
ORC4, NFE2L3, CYP19A1, HCAR2, TM9SF3, TSLIG3A, KRT82, RHBDD1, F2RL2, MCM10, IPO9, SEMA4D, AGPAT5, DCDC1, MINAR1, CCDC68, ZDHHC9, PRICKLE2, EMCN, SMIM3, GOLGA6B, PDHA1, SFTPB, CNNM3, STAM,
CLIC5, PCDH7, INTS6, LYPD5, CREG2, PHTF2, SHC3, RLIM, ENY2, NSD1, SUSD5, AMER1, PTS, FASTKD2, TBX1, KANSL3, ZNF678, RSAD2, CSMD3, ARSK, SLC1A4, NTRK2, RBFA, THSD7B, DYRK1A,
GNL1, ST8SIA3, ARHGAP1, BEND4, FADS1, KNG1, DMBT1, WDR31, C1D, PAIP2B, INO80D, F13A1, PRR5L, GABPAP1, GOLGA3, CENPN, HS6ST3, FLYWCH1, BCO2, UBE2QL1, UBOX5, SYNRG, CREB5, UVRAG, C19orf53,
OTUD3, CD96, EXOC7, HDLBP, MAK16, MACF1, TMEM97, MAVS, KLF12, TMEM181, CDK9, LYNX1, DYNLT5, RAB20, POFUT2, TPM3, KMT2A, PHAF1, PHLDA3, DTL, SOD2, PI4K2B, ZNF559, ITPR2, KLK10,
REPS2, ARG2, DENND1A, SC5D, CALD1, CASP12, FURIN, CAMSAP1, ZXDC, CD300LF, SLC24A1, IQSEC3, SSH2, NAV1, GBP2, UBL3, GRIP2, ILRUN, HOOK3, CRABP1, MCM3, CLN8, SULT1C2, DDHD2, DOK6,
FOXN1, COX18, EVI5, CNPY1, SERTAD2, KIF1C, FRMPD1, ZMYM1, RNF115, PYCR3, SFRP1, RPL32, NECAP2, FAM13C, IFT70A, MAN2A2, MALT1, CHIC1, RARG, JAGN1, C6orf132, DDR2, COQ4, RPL4, MCM6,
LURAP1, SIX4, TRIM32, SOCS6, C10orf90, APPL1, XPO4, IRAK1, MGRN1, PIGX, TPM1, PIM1, ZNF208, TPRA1, ERCC4, AADACL3, NFATC3, RBMS3, MYH15, UBE2D4, FIP1L1, KRABD2, FMNL3, FAM241A, DYRK3,
KCNJ16, LIN52, EMC7, WDR44, GPX8, TSGA10, PECAM1, RNLS, GOLGA6A, RNF8, C2orf72, CRISP1, IKZF2, ATP6V0A2, PPP2R5D, CHST12, RNF215, HEPACAM, GAPVD1, TSNAX, SETBP1, TIFA, PLXNB2, RALGAPA2, GAREM2,
RIMKLB, RIOX2, STRIP2, STRBP, MYO10, SREBF1, KLF10, ACVR1C, APOBEC4, DUSP4, MRPL19, SCN3A, GMEB1, ZNF667, ARLN, DPYD, ABCG4, PRR11, CAMTA1, TAB2, LINC02872, UCHL5, FBXO36, BAGE3, ALAD,
COL3A1, MRFAP1L1, CHRM2, PCARE, RHOU, ERICH4, TMEM106B, CEBPG, ZMYM2, CPM, GINS4, HACD3, PTPN2, LSM5, ESM1, GEN1, KPNA1, NPHP3, NCAM2, OTP, JAG2, FAM20A, GRIA1, HBS1L, IL12B,
KLHL42, SMARCAD1, ACP1, KCNE4, IFRD1, NDEL1, CD164, FGF2, SYNJ2, HDX, STS, HIBADH, LZTS3, MIPOL1, MBD1, CTAG2, MTCL1, GCLM, TRIM44, NCBP2, ZNF440, TLR10, KLHL31, RFX6, EXOSC8,
SAMD13, ARHGEF6, CCL1, PDE6B, WWP2, CLEC5A, DCUN1D4, RBM27, DCP2, PRAF2, ZBP1, ANKRD10, NCS1, JMJD7, EXOG, RASAL2, VPS35L, SYTL5, RNF121, APOL6, LHFPL6, ZFP14, SS18L1, ELMO1, CLEC7A,
SDE2, HTRA1, NGFR, GPR85, ARNT2, LMTK2, C1orf21, TMEM170B, ZNF519, CR1, ASB4, IL21R, LIN9, SGO1, XYLT1, SGCD, ZNF449, CDC42BPA, SEC63, ANO6, HADHB, DHFR, MBD4, BAGE5, TRPM1,
PTP4A3, AMER3, ESR1, NEMP2, CMBL, RAPGEF3, FAM110C, ACTR2, EIF1, SSTR2, TRIM22, FLI1, DIAPH1, ZNF536, MYPN, GLIPR1, EML6, ALG10B, DTWD1, ZNF460, UBE2K, CRHR2, PCDH19, TRPC4AP, CALN1,
MIB1, ENTPD1, ATF7, KCNA1, TRAF6, PTPRB, ARHGAP36, FNDC3B, IL15, EFNB3, KIAA1217, KLHL27, CCDC174, DENND11, CCDC186, SPATA2L, CFAP91, SETDB2, ATP10D, CILK1, ATCAY, VAPB, ST6GALNAC2, FMN1, LPP,
ZMAT3, DSC1, RINL, NR1I2, CYP27C1, EIF4EBP2, ZSCAN29, MICOS10, NCBP1, LSAMP, PLEKHA8, ABCC6, HIF1AN, ACSF3, ZNF829, ZNF776, KIF24, NOX3, RIMS3, KDM1B, C5orf63, TRIM13, C6orf120, ATP1A2, ICOS,
LHX6, MEOX1, VPS13C, C16orf46, FSTL4, VANGL1, VDR, SPANXN1, ZBTB4, TMEM120B, DNAJC21, NFIX, ADAMTS5, MXD1, SLAMF7, ABCG2, NXPE3, BRK1, WWC2, LRCH1, CCDC121, GTPBP10, CCDC89, CHRNA3, SMC5,
RASAL1, HOXB9, NAA20, ZNF652, TC2N, AP3M2, CDON, ZNF621, PAQR8, SRD5A3, TGM4, SHISA7, TMPRSS11E, NEK1, CDC40, SESTD1, SERF1B, CTAG1A, TRIM52, RFFL, SARM1, ATF1, GOLGA6C, RAB1A, HYCC1,
ARIH1, CACNG2, UBALD2, MAGEB4, G6PC1, HAS3, GDE1, BMPER, CADM1, XK, KRTAP1-5, IL1RAP, PPP1R3D, PLGLB2, TSC1, HEATR5A, ABCB5, NOL9, NAB1, PLAU, LRRC32, METTL8, RIMKLA, METTL16, LZTFL1,
CD47, ACP3, ARTN, USP45, SHROOM4, SYT9, SELENOS, NUDT15, ZPBP2, ERCC3, SLC60A2, PPP1R18, DISC1, BAGE2, CPA6, DENND1B, NKX3-1, MED28, BBS7, TAB3, PRNP, RNF135, PIP4K2B, FGF9, ADGRF2P,
COL4A4, WFDC13, RMP64, RAD54B, IVD, FGF7, SHISA9, EIF2A, ATP8B4, ISY1, MEGF10, GLRA4, DRP2, CFAP65, CD300E, B3GAT1, ABI2, ZNF24, PPP1R17, PRKCQ, CISD1, ARL2BP, FNIP2, CNTLN, NCAPH,
WASHC4, LMBR1, SPRED2, FGF12, MTX3, PML, MMP14, RIC3, STK32C, PTGER3, SPATS2, SHANK2, BTN2A2, ADD2, SLC39A6, TRPM7, SRRM4, TXNDC9, SLC39A9, SH3TC2, SLC6A7, GLP1R, ECHDC1, ITPK1, ENC1,
TDG, PITPNB, APBA1, OR2H1, CCDC47, ZFYVE26, SH2B3, PDZD2, ATG7, GMNC, PRR18, RPAP2, RSL1D1, ALCAM, NAA38, GDAP2, PCDH17, NOX4, TCHP, MIMS2, MFAP3, SEMA3A, NR5A1, RB1, CACNA1C,
CSRNP3, RNASEL, IFI44L, CTH, DLG5, NKX2-5, SLAIN2, THAP9, WDCP, PGLYRP4, IFNLR1, BRAT1, H3-3B, ARL4C, SLC7A11, E2F3, NLN, TRIB3, CENPBD1P, FAM229B, SLC47A1, WSCD2, CCR5, SLC24A4, PTCHD1,
MECR, PYCR1, HTT, CDT1, L2HGDH, LYPD6B, CIAO1, TMEM67, ERMP1, ONECUT2, C3orf18, KCNJ10, RPS6KA6, IRS2, SLC19A2, KSR2, ALKBH8, ARSD, RBPMS, ATM, ASPH, XRN1, GSK3B, B3GALT6, RALA,
PCLO, CREB1, CCNY, TAOK1, SKA2, GFOD1, GSTM3, RBM3, ABHD2, FYRD1, LPAR1, CHRNB1, PPM1A, PER3, VSTM4, PSD4, XPO7, ARGFX, SDK2, ZNF347, SPCS3, ZNF346, DDX50, BCLAF3, ADGRL3,
SLC24A2, INPP4A, MYO9B, ANAPC16, PIK3IP1, NRIP1, SF3B3, ZNF540, CATSPERT, SCD, RAB2A, LRP10, QRFPR, CWC25, DCAF11, DYRK2, CIB1, MTMR4, ADAMTSL3, IKZF4, BIN2, SYT6, SZT2, MBTD1, ABCG5,
CUL5, AICDA, CAPN2, PPP2R1B, FANCI, SNTB2, AFDN, PTPRO, AIF1L, SARAF, NFASC, BAG1, SLC6A12, PLB1, TUBGCP5, ID4, COA7, FLT4, DLG2, DPYSL2, ZNF280C, TRIM33, SMAD2, SPTB, BICD2,
GRIK3, CHD7, SLC38A12, PPIA, CDPF1, HAUS3, ZBTB38, PPP2CA, ZNRF3, GLYCTK, NCAM1, PREPL, SLC30A8, ZNF658, NPAS3, KLB, GPD1L, CD38, RPP30, MMP19, LRCH2, HIGD1A, DBT, RAB8A, MRGPRF,
MYLK, MTMR9, TGOLN2, IRS1, MDGA1, TMEM50B, GNL3L, PTPRE, ZNF611, SIAH3, EPB41L4B, SHISA6, STK40, STPG1, SEPTIN10, DCC, PAPPA, AP1S3, CLEC2D, YPEL2, C2CD4A, TXNDC17, ZFP1, VAX1, SLCO3A1,
TMEM229B, NPTX1, ASB5, CNP, ADAMTS18, ZNF74, LRIG2, CEP70, MCTS1, KCNC3, NSD2, DIAPH2, TENT4A, ARHGAP30, UBASH3B, KCNQ5, MTG2, AKR1D1, KIDINS220, PNPT1, NR4A3, NPM3, STAT3, NEFL, OTUD4,
PARP8, NIN, PCDH15, PHC1, PKNOX1, MKNK2, STK3, LPAR4, NT5C2, TULP4, CMTM6, SLC1A7, ZNF280B, NAPB, SLC71A2, TENT5A, RNF41, SNX27, GABRG1, ANKS1A, GPR22, PMP2, OAS2, MR1, SOCS4,
FAM111A, SLC30A9, VCPIP1, CBLN4, ERO1B, PRKAA2, MRPL50, TATDN3, GOT1, FXR1, SLC30A7, MRE11, COX14, SIK1, NRIP3, INAVA, U2SURP, PANX2, ALG2, SIGLEC8, JCHAIN, NIPBL, NIPAL3, RIMOC1, ZDBF2,
OGA, NRG4, HSDL2, FOXN2, MBNL3, SGTB, HOXA10, OGFRL1, TECPR2, MYO5B, JCAD, IL20, KPNA4, SLC26A2, AHR, GAB3, UMODL1, GLCE, FAM234B, MCC, SETD4, COL8A2, DCTN4, STK4, EFNB2,
N4BP2L1, BMPR2, PTCHD4, KAZN, AHRR, ENKUR, LRRC75B, KCNK5, CEP85L, TUB, TBC1D16, PSMB2, RTL6, SRSF3, CCBE1, BLCAP, SHOC2, ATXN7, DCX, RUNX1, PTGER2, ZNF708, GIGYF1, ANGEL2, NOB1,
KCNK10, MED14, LCN10, YPEL1, SPARC, SCAMP1, CLIP3, NFAT5, NKAIN2, ASRGL1, CHM, HCAR3, MDM2, SLC48A1, NOTCH3, DHCR24, CCDC25, PLGLB1, GGCX, SPTLC2, POLR3F, TMEM156, GREM2, TMC4, FAM167A,
CXCR5, DIMT1, SAMD4A, SSR3, LRRC20, AMIGO2, GABBR2, RIMS2, NAIF1, CRX, CASP8, GOLGA8B, ZNF81, FKTN, WNK1, ACOX1, CSMD2, SDS, CYYR1, BOLA1, KCNA7, IGF1, LARP4, KCNK1, RIMS4,
XPNPEP3, C8orf34, BCAT1, PSEN1, CFAP263, INHBE, SLC25A40, DSG4, NMNAT1, SLC7A14, LACC1, SIRT5, SLC46A3, PLN, SFTA3, BBIP1, PHAX, IL11, SECISBP2L, IRAK3, ELK4, ACVR2A, FHDC1, WDR33, ENTPD3,
SREK1IP1, LTAP1, FAXC, CNOT6L, LMAN1, UBE2W, C15orf40, TIPE1, TOM1L2, FAM199X, P2RY2, CRK, POLR3H, REPIN1, GRIN3A, PERP, RUNX1T1, SLC46A1, PABPC4, PPP1CA, SPOCK3, DNM3, VCAN, CCDC50, ATAD2B,
SMDT1, TTYH2, E2F6, CTCF, SH3BP4, ENTPD7, UCK1, GPR26, ARMC8, HIKESHI, ATRNL1, MARCHF10, CCDC152, TYMS, SH3PXD2A, VPS37B, NOD2, NID1, GM2A, DDX3X, RALGPS1, SYNGR1, SH2D1A, FMO2, TEX36,
ZIC5, NKD1, ST8SIA1, ZNF37A, SEC14L5, PDP1, MPZ, TNFRSF9, SPATA6, NUDT16, KLHL15, NDFIP2, IGDCC3, DYNC2H1, ARHGEF33, ZNF135, PLEKHO2, PLEKHG1, ALX1, RPS6KL1, HECA, ARFIP2, RAB6C, ZSCAN2, DHTKD1,
SSR1, SYAP1, DUOX2, FABP3, PRLHR, MCPH1, TRERF1, AFF2, TMEM164, CLDN16, ITGAV, COL4A2, CCDC198, RRP1, POGK, CEP126, LARP1B, NRSN2, YAF2, BCAP29, LOXL2, DDHD1, VSX1, CEP170B, ZBTB24,
SCARA5, ZNF786, ZCCHC17, SHE, C1orf116, FAM120AOS, RCCD1, CCND2, MED23, MUL1, EXOC4, SCN11A, GPR65, CDH6, PKD1L2, PCNP, RBM41, IER5, TRIM58, TRIM2, PPP1CB, MRPS10, PHACTR2, ATP1B4, ARHGEF39,
CFH, LARGE1, ADAMTS3, GNG3, DEF8, SLC11A2, MACIR, NT5DC3, LAX1, TMEM167A, B4GALT2, PRKAR1A, AKR1B1, TOP1, HSPA5, LAMC3, CFAP300, CSGALNACT2, MCM4, ABCA5, LZTR1, TPD52L3, FNDC9, RAB6A, ZNF549,
ATP2A2, TAFA3, ALG6, YME1L1, CRNKL1, CRTC1, ARSB, GYG2, TADA2B, POLI, ZNF490, ZNF780A, RNF180, VXN, FGD5, B3GALNT1, MRPL30, ZFHX3, ATP2B3, NUDCD3, GUCY1A1, ZSWIM7, BHMT, C1QTNF6, BAALC,
SMC1A, SLC5A12, PKIA, SLC35B4, HELZ, TMBIM4, KLHL6, RHOBTB1, COL5A1, NPAP1, PMEPA1, SYNPO2, SYNPO2L, CHST6, MIGA1, LYPLAL1, ZNF814, FKBP14, TIGAR, TNNI1, MTMR3, ARHGAP19, C4orf46, ZNF831, TOR1AIP2,
DNAL1, ZNF578, VPS53, UBA6, ELOA, ATXN7L3B, PRKX, FZD4, ZNF320, TTLL6, ARHGEF40, PCDH9, PCDHGB7, ZBTB8A, RAP1GAP2, ATXN1L, CYP20A1, PMF1, PRDM10, CSNK1G1, ASXL2, CARS2, HOMER1, ZNF707, GJA3,
PRR3, GARRE1, KLHL32, UNC5B, CDC50A, RNF125, CCNT2, PER2, SLC5A3, SH3BP2, SH2D4A, ZYG11B, RGMB, KHDRBS3, METAP1, BRWD3, PPM1H, FGFBP3, PRIMA1, PTPRT, C19orf12, IL1R1, PDLIM5, TMEM132E, KIF20B,
PCYT1B, MUC22, PARVA, VAT1, GDF6, DNAH5, STX7, GOLGA6L6, ACOT12, XPA, NUAK1, IL17RA, MACC1, IRAG1, NFATC2IP, BCL2L11, BRD3, GOLGA6L1, B3GNT6, ALPK3, MTPAP, SCN3B, TRIP13, CDCA4, DCUN1D5,
PCYOX1, GDF11, STXBP4, ANKLE2, SLC25A30, RICTOR, SYNM, FLT1, SRD5A1, SLC12A6, DIXDC1, USB1, C5AR1, IGDCC4, STK17B, PTPN3, CBL, NCEH1, CTDSP1, TMEM220, BCL2L15, CDC7, TMPO, TSPAN11, POU2F1,
GREB1, GPR137B, NUP43, HDAC2, PRPF19, CTTNBP2NL, CAV1, SASH1, SNF8, PLAG1, MRTFB, ZBTB33, AGRN, PGM3, MECP2, AASDHPPT, MAPK1, ENPP6, CCNYL1, SLMAP, ELMOD1, USP48, CYFIP2, CLSTN1, RIMBP2,
DYNLT1, TP53INP2, WWC1, SLITRK4, LRRFIP1, CYCS, BPNT1, TFDP2, MARK4, TBC1D22B, ZNHIT3, AP3M1, ARHGEF38, AGO1, CACNG8, CD200R1, RNF141, VPS26B, EGFLAM, RAB3B, MLXIPL, UBA52, SLC5A1, TSPYL4, ZDHHC2,
SPRY3, CCT5, FAM3C, RAB11FIP4, C22orf46P, EIF2S1, JMY, TBC1D13, PRELP, ZNF557, ZNF451, FOSB, USP1, PSAT1, LMBRD2, CFLAR, PTTG1IP, FERMT1, TLN2, EIF2S3, PSMD5, CPPED1, IFNAR1, ZC3HAV1, EIF5A2,
DNAJC10, DPYSL3, EXOSC2, RCBTB2, HHLA1, DDX54, MYT1, CTAG1B, CRISP2, OTUB2, KIAA0319, PPM1B, GALNTL6, LRRC10B, APLN, TOR2A, KLLN, HEG1, MVB12B, CGREF1, DNAI4, ERLIN2, CTC1, NFAM1, WNT4,
KLK9, CDS2, KCNS3, ENOX2, ZC3H6, LRP2BP, DIPK2B, DAND5, GRHL1, TMED5, BNIP3L, CORO2B, MIA2, FGFBP1, NTRK3, SOAT1, OPRM1, MLEC, PCGF5, ROBO4, FAM135B, ARK2C, NUS1, ENOSF1, DUSP19,
ADPRS, CLIP4, MRPS16, PIK3AP1, CRB3, DTX3L, APPBP2, DLGAP1, BLOC1S6, HLF, ACVR2B, EFEMP1, SAP30L, COMMD9, LDLRAD4, BRWD1, ACADSB, MPHOSPH8, NANOS1, MS4A1, ZBED10P, TMOD1, KIF1B, PRRG1, ITPRIPL2,
MYEF2, UST, CLN6, TPPP, RBM19, NCOR1, RABGAP1, SUPT4H1, KCNK3, TMEM25, A4GALT, LIN54, STC1, ATP6V1C2, TMPRSS15, MUC13, SLC6A14, ZNF136, CERS6, ADIPOQ, ADH6, ARFGEF1, CAV2, MCF2, NFKBIE,
CUX1, NIBAN1, KLF17, NXPH3, ANKRD44, RBL2, UNC5C, KPNA6, TCF7, TMPRSS11BNL, VASH1, CTNNBIP1, IMPA1, TRIM10, LIFR, SLC25A18, MEGF8, PKP4, RNF213, DCAF4L2, ZNF28, ATRX, FUT9, ZFX, TECPR1,
FFAR2, GABRA1, ASH1L, PXT1, LRPAP1, ZNF263, SLC4A4, AK9, SNAP29, RHOBTB3, SNRPG, CHD2, REEP5, FASLG, PDE7B, CAMSAP2, PPP2CB, TMTC3, ERAP2, SLC16A14, ACSL6, MIA3, FRMD4B, NCOA3, SNX9,
UTP25, EDARADD, KIAA1143, LYRM7, RAB27B, GOLGA6D, ATP8A1, FAM219A, TMED10, SRSF6, RALB, NPR3, BHLHE22, CD93, CARINH, COPS7A, SLC22A15, DDX6, ZC3H12B, FGD4, HEMK2, TRAM2, NDST1, DUXA, SH3BGRL2,
LSP1, DAG1, IKBKE, PAFAH1B1, MRM3, SEC22C, TYW3, RACGAP1, SBSPON, TMEM223, UGGT1, OSBPL10, TLK1, NALF1, GALNT13, ZNF654, NUP188, OCRL, DDX60L, LEFTY2, GLG1, FAM185A, ACTBL2, SCN1A, DDI1,
CPSF4, AAK1, GINS1, TEX15, CUL3, CST9, ZEB2, CPAP, IDS, MYO6, ATF5, INSR, RNF150, MIS12, AQP2, MYO1E, ZFP41, PRKCA, TUSC3, C11orf68, CD5L, FKBP15, IFFO2, TRAF5, KLHL29,
FBXO28, SLC75A1, EREG, SNX29, MRAP, LYRM2, GOLGA8A, BAGE4, TFCP2L1, NWD2, LRP1B, CLSTN2, CLRN1, TMPRSS7, OLIG3, OLAH, STAMBP, RASGRP1, RFWD3, SLC7A6, CLLU1, TGIF2LY, SPTBN2, POLM, TUBB1,
AUTS2, LRRC19, ADCYAP1R1, INA, STXBP5L, ADGRE2, CNGB3, BEST1, FREM2, MRO, PRTG, DPP10, XRCC2, TOR1AIP1, OPRL1, CPEB4, VPS37C, MAP1LC3B, TRUB2, SULT1A1, TSTD2, STX3, NF1, SERPINE1, CD80,
COX19, YY2, FAM221B, PHLDA1, COQ3, NKTR, XKR4, TRAK2, CFAP77, LINC02693, ATF3, ZBTB34, RBFOX2, SERF1A, IL6R, ZBTB39, CXCL2, XIAP, ACAT1, CACNA1I, HMBOX1, CLCN4, PDSS2, LIMS1, TMLHE,
SPTLC3, ANTXR2, ZNF543, ERLEC1, PHIP, KIF5B, SRGAP3, PTBP2, PRKD3, TRPS1, CASP14, GPR179, ZNF716, KCNA4, POLK, MAP3K1, MXRA5, DKK3, C10orf71, PLEKHG4B, SDC4, ZNF468, REEP2, ABCC9, TARS1,
TRIM23, GFAP, TRAIP, LHFPL1, ADCY7, PABIR2, SYNCRIP, RPRD1B, PRKACB, MSN, DIS3L, ZNF431, SLC35F3, LAMC2, MYO1D, GRK3, GSTA2, GIGYF2, GLIS2, CSTF1, NSF, ZDHHC3, STRA6, CREBL2, ADAR,
TMED3, TMEM236, PCDHB9, EMP1, PGM5, SF3A3, FAHD2A, IRAK4, ZNF337, SRRM3, ELL2, SH3PXD2B, TRIM66, SMIM8

Set: hsa-miR-192
